# positive regulation of sodium ion import across plasma membrane

Organism: Homo sapiens
Source: Gene Ontology annotations
Aspect: biological process
Evidence codes: IEA electronic annotation; ISS sequence or structural similarity

Any process that activates or increases the frequency, rate or extent of sodium ion import across the plasma membrane.

Genes annotated directly (1):
- STK39 (serine/threonine kinase 39): involved in, ISS (has input UniProtKB:E9PTX9; positively regulates monoatomic ion transmembrane transporter activity); IEA

Identifier: GO:1903784
Synonyms: up regulation of sodium ion import across plasma membrane; up-regulation of sodium ion import across plasma membrane; upregulation of sodium ion import across plasma membrane
Parent terms: is a positive regulation of sodium ion transmembrane transport; is a regulation of sodium ion import across plasma membrane
Regulates: positively regulates sodium ion import across plasma membrane
